Relations of Homo sapiens ANAPC4 in curated interaction databases, through Pathway Commons

ANAPC4 interacts with ACBD5 (BioGRID) [PMID 34079125]; ANAPC1 (IntAct/DIP/BioGRID/HPRD) [PMID 10318877, 10500174, 10922056, 11076961, 12956947, 16648845 and 14 more]; ANAPC10 (IntAct/DIP/BioGRID/HPRD) [PMID 10318877, 10922056, 12956947, 16648845, 21186364, 22939629 and 11 more]; ANAPC11 (IntAct/DIP/BioGRID/HPRD) [PMID 10922056, 12956947, 16648845, 21926987, 23078409, 25043029 and 6 more]; ANAPC13 (IntAct/DIP/BioGRID) [PMID 20360068, 22939629, 23078409, 25043029, 25490258, 26083744 and 6 more]; ANAPC15 (IntAct/DIP/BioGRID) [PMID 21926987, 23007861, 23078409, 23160376, 25043029, 25490258 and 6 more]; ANAPC16 (IntAct/DIP/BioGRID) [PMID 20360068, 23078409, 25043029, 25490258, 26083744, 26344197 and 5 more]; ANAPC2 (IntAct/DIP/BioGRID/HPRD) [PMID 10318877, 10500174, 10922056, 12956947, 21186364, 22939629 and 12 more]; ANAPC5 (IntAct/DIP/BioGRID/HPRD) [PMID 10318877, 10500174, 10922056, 12956947, 16648845, 20360068 and 13 more]; ANAPC7 (IntAct/DIP/BioGRID/HPRD) [PMID 10318877, 10500174, 10922056, 12956947, 16648845, 21186364 and 15 more]; ANO6 (IntAct/BioGRID) [PMID 28514442, 33961781]; APC2 (HPRD) [PMID 16648845]; BAX (BioGRID) [PMID 29549242]; BNIP5 (BioGRID) [PMID 33961781]; BRCA1 (BioGRID) [PMID 34591612]; BRD1 (BioGRID) [PMID 31753913]; BUB1 (BioGRID) [PMID 35271311]; BUB1B (IntAct/DIP/BioGRID) [PMID 20360068, 21336306, 21926987, 23007648, 23160376, 23288039 and 14 more]; BUB3 (IntAct/BioGRID) [PMID 21926987, 23007648, 23160376, 23288039, 24151075, 24464857 and 2 more]; C16orf87 (IntAct/BioGRID) [PMID 28514442, 33961781]; CCNA1 (BioGRID) [PMID 25859049]; CCNA2 (BioGRID) [PMID 21336306, 25669885, 25750436]; CCNB1 (BioGRID) [PMID 20733055, 21336306, 25750436]; CCT7 (BioGRID) [PMID 35271311]; CDC16 (IntAct/DIP/BioGRID/HPRD) [PMID 10318877, 10500174, 10922056, 12956947, 16648845, 20360068 and 19 more].
ANAPC4 interacts with CDC20 (IntAct/DIP/BioGRID) [PMID 18471975, 20360068, 21335556, 21336306, 21926987, 23007648 and 22 more]; CDC23 (IntAct/DIP/BioGRID/HPRD) [PMID 10318877, 10500174, 10922056, 12956947, 16648845, 20360068 and 14 more]; CDC26 (IntAct/DIP/BioGRID/HPRD) [PMID 10922056, 16648845, 20360068, 23078409, 25043029, 25490258 and 8 more]; CDC27 (IntAct/DIP/BioGRID/HPRD) [PMID 10318877, 10500174, 10922056, 12956947, 14657031, 16364912 and 36 more]; CDK1 (BioGRID) [PMID 25750436]; CFAP97 (IntAct/BioGRID) [PMID 26496610]; COPS2 (BioGRID) [PMID 19535905]; COPS7A (BioGRID) [PMID 29549242]; CUL3 (BioGRID) [PMID 35563538]; CUL9 (BioGRID) [PMID 33705438]; CXorf66 (BioGRID) [PMID 33961781]; DCAF11 (BioGRID) [PMID 35271311]; DCPS (BioGRID) [PMID 25043029]; DEPDC1B (BioGRID) [PMID 35271311]; DHCR24 (BioGRID) [PMID 29549242]; DYRK1A (BioGRID) [PMID 31024071]; DYRK2 (IntAct) [PMID 32707033]; EIF1 (BioGRID) [PMID 29549242]; ESR2 (BioGRID) [PMID 29509190]; FAM91A1 (BioGRID) [PMID 29549242]; FBXO5 (IntAct/DIP/BioGRID) [PMID 16921029, 25750436, 26083744, 33961781, 35271311]; FHOD3 (BioGRID) [PMID 35271311]; FZR1 (IntAct/DIP/BioGRID/HPRD) [PMID 10500174, 12956947, 21186364, 23078409, 25043029, 25673878 and 5 more]; GPHN (BioGRID) [PMID 29549242]; GPR156 (IntAct/BioGRID) [PMID 28514442, 33961781].
ANAPC4 interacts with H1-5 (IntAct/BioGRID) [PMID 30021884]; H2AC4 (BioGRID) [PMID 33961781]; H2AC8 (BioGRID) [PMID 33961781]; H2BC21 (BioGRID) [PMID 35271311]; HECW2 (BioGRID) [PMID 24163370]; HHEX (BioGRID) [PMID 27097363]; HOXD13 (BioGRID) [PMID 27097363]; HP1BP3 (BioGRID) [PMID 35271311]; HSP90AB4P (BioGRID) [PMID 29549242]; HULC (BioGRID) [PMID 32572027]; IRAK1 (BioGRID) [PMID 36736316]; KIF18A (IntAct/BioGRID) [PMID 23288039, 35271311]; KIF18B (BioGRID) [PMID 29549242]; KIF2C (BioGRID) [PMID 29549242]; KIF4A (BioGRID) [PMID 29549242]; KLHL7 (BioGRID) [PMID 35271311]; KNDC1 (BioGRID) [PMID 33961781]; LNP1 (BioGRID) [PMID 27097363]; LYST (BioGRID) [PMID 29549242]; MAD2L1 (IntAct/DIP/BioGRID) [PMID 21335556, 21926987, 23007648, 23160376, 23288039, 24151075 and 10 more]; MAD2L1BP (BioGRID) [PMID 32152539]; MAGIX (IntAct/BioGRID) [PMID 26186194, 28514442, 33961781]; MDC1 (BioGRID) [PMID 22990118]; MXI1 (BioGRID) [PMID 28404789]; NAA40 (BioGRID) [PMID 33916271].
ANAPC4 interacts with NANOG (BioGRID) [PMID 26687479]; NEK2 (IntAct/BioGRID) [PMID 23288039, 25673878, 25750436, 29863498, 35271311, 36736316]; NUP35 (BioGRID) [PMID 29549242]; NUP43 (BioGRID) [PMID 37689310]; NUP98 (BioGRID) [PMID 27097363]; PAXIP1 (BioGRID) [PMID 22990118]; PCDHA4 (BioGRID) [PMID 33961781]; PENK (IntAct/BioGRID) [PMID 26186194, 28514442, 33961781]; PHF8 (BioGRID) [PMID 23979597]; PLEKHA5 (BioGRID) [PMID 35952650]; POU5F1 (BioGRID) [PMID 26687479]; PPP2CA (BioGRID) [PMID 28404789]; PSMA5 (BioGRID) [PMID 34831298]; PSMD8 (BioGRID) [PMID 26986935]; PTEN (IntAct/BioGRID) [PMID 21241890]; PTTG1 (BioGRID) [PMID 25859049]; PYCR1 (BioGRID) [PMID 35271311]; PYCR2 (BioGRID) [PMID 35271311]; RACGAP1 (BioGRID) [PMID 29549242]; RAD21 (BioGRID) [PMID 22145905]; RECQL4 (BioGRID) [PMID 29229926]; RNF4 (BioGRID) [PMID 29180619]; RRM2 (IntAct/BioGRID) [PMID 26186194, 28514442, 33961781]; SH3KBP1 (BioGRID) [PMID 19531213]; SIRT6 (BioGRID) [PMID 34244565].
ANAPC4 interacts with SKP1 (BioGRID) [PMID 33961781]; SLC25A24 (IntAct) [PMID 23288039]; SMC5 (IntAct) [PMID 36373674]; SMG8 (BioGRID) [PMID 29549242]; SOX2 (IntAct/BioGRID) [PMID 23667531]; SRP14 (BioGRID) [PMID 35271311]; SRP9 (BioGRID) [PMID 35271311]; TCL1A (BioGRID) [PMID 33961781]; TERF2IP (BioGRID) [PMID 35271311]; TIMM13 (BioGRID) [PMID 29549242]; TNRC6A (BioGRID) [PMID 28813667]; TP53BP1 (BioGRID) [PMID 22990118]; TRIM33 (BioGRID) [PMID 23160376]; TRIM67 (BioGRID) [PMID 36215168]; TTLL1 (IntAct/BioGRID) [PMID 26186194, 28514442, 33961781]; TUBA1A (BioGRID) [PMID 29549242]; TUBA3C (BioGRID) [PMID 29549242]; TUBB2B (BioGRID) [PMID 29549242]; TUBB4A (BioGRID) [PMID 29549242]; UBE2I (BioGRID) [PMID 29549242]; UBE2S (BioGRID) [PMID 25306923]; UBL4A (BioGRID) [PMID 29549242]; USP37 (BioGRID) [PMID 26299517]; XPO1 (BioGRID) [PMID 26673895].
ANAPC4 is in a complex with ANAPC1 (IntAct/CORUM) [PMID 9469815, 9695848, 10318877, 14681455, 15678131, 16364912 and 1 more]; ANAPC10 (IntAct/CORUM) [PMID 9695848, 10318877, 14681455, 15678131, 16364912, 16896351]; ANAPC11 (IntAct) [PMID 9695848, 14681455, 15678131, 16364912, 16896351]; ANAPC13 (IntAct) [PMID 9695848, 14681455, 15678131, 16364912, 16896351]; ANAPC15 (IntAct) [PMID 9695848, 14681455, 15678131, 16364912, 16896351]; ANAPC16 (IntAct) [PMID 9695848, 14681455, 15678131, 16364912, 16896351]; ANAPC2 (IntAct/CORUM) [PMID 9469815, 9695848, 10318877, 14681455, 15678131, 16364912 and 1 more]; ANAPC5 (IntAct/CORUM) [PMID 9469815, 9695848, 10318877, 14681455, 15678131, 16364912 and 1 more]; ANAPC7 (IntAct/CORUM) [PMID 9469815, 9695848, 10318877, 14681455, 15678131, 16364912 and 1 more]; CDC16 (IntAct/CORUM) [PMID 9469815, 9695848, 10318877, 14681455, 15678131, 16364912 and 1 more]; CDC23 (IntAct/CORUM) [PMID 9469815, 9695848, 10318877, 14681455, 15678131, 16364912 and 1 more]; CDC26 (IntAct) [PMID 9695848, 14681455, 15678131, 16364912, 16896351]; CDC27 (IntAct/CORUM) [PMID 9469815, 9695848, 10318877, 14681455, 15678131, 16364912 and 1 more].